Factor: HOXA9 (homeobox A9)
Species: Homo sapiens
Database: ChIP-Atlas target genes
Method: ChIP-seq peaks within 1 kb of the transcription start site, averaged over public experiments; at most 1,000 genes are listed

Genes ranked by mean peak score (96):
HOXA9 TWF2 KHDC4 NUDT7 ARHGAP21 DEPP1 MTRNR2L8 SPATS1 ZNF503 SLAMF1 MYOM2 MTRNR2L2 OR4N4C PASD1 FAM222B RAE1 FAM117B HAUS6 OR4M2 RBPJ SFR1 RGPD2 RGPD1 PRKAG2 ZNF510
QPRT ICE1 CHD1 TGIF1 NRL DCAF11 ASF1B RAB39A PIH1D1 ACY3 RAB37 BTN3A2 CIZ1 NDUFS8 STAMBP SMARCA2 MRTFA ZRANB3 R3HDM1 CCDC198 ZMYND11 ARID1B YJU2 POLR1B LENG9
C8orf74 MAP1LC3B2 EIF3B DHRS9 CDK19 AMD1 COX8C SRGAP3 HOXC5 RPL15 NKIRAS1 CIC KATNA1 MEIG1 USP40 TRAF3IP2 ITSN1 CRYZL1 P2RY14 CASP5 SRGAP2 SP1 RUMY1 ERMN CARD8
STK11IP VPS52 RPS18 KAT6B RPF1 C14orf93 TFDP1 DNAJC19 STRA6 FBXO38 SARS1 GMDS POLR3GL ANKRD34A FBXO11 MYB ARIH2 GMNN TGFBI SPP1 CDX4
